regulation of meiosis I
Mus musculus, Gene Ontology annotations

Any process that modulates the rate, frequency, or extent of meiosis I, a cell cycle process comprising the steps by which a cell progresses through the first phase of meiosis, in which cells divide and homologous chromosomes are paired and segregated from each other, producing two daughter cells.

Identifier: GO:0060631
Parent terms: is a regulation of meiotic nuclear division
Regulates: regulates meiosis I
Child terms with annotated genes: positive regulation of meiosis I (5); regulation of meiosis I spindle assembly checkpoint (1)
Aspect: biological process
Evidence codes: IBA biological aspect of ancestor; IMP mutant phenotype

Genes annotated directly (2):
- Psma8 (proteasome subunit alpha 8): involved in, IMP PMID:31358751; IMP PMID:31437213
- Wee2 (WEE1 homolog 2 (S. pombe)): involved in, IMP PMID:16169490; IBA

Further genes annotated to more specific terms (6):
- Zwint (ZW10 interactor)
- Prdm9 (PR domain containing 9)
- Piwil2 (piwi-like RNA-mediated gene silencing 2)
- Eif4g3 (eukaryotic translation initiation factor 4 gamma, 3)
- Dmrt1 (doublesex and mab-3 related transcription factor 1)
- Fbxo5 (F-box protein 5)
